Organism: Danio rerio
Source: Alliance of Genome Resources curated wild-type expression
Aspect: zebrafish anatomy

Genes expressed here (4):
- cxcr4a (C-X-C motif chemokine receptor 4a): (Pharyngula:Prim-5, RNA in situ) PMID:19797767
- kdrl (kinase insert domain receptor like): (Larval:Day 4, RNA in situ) PMID:12011329
- ptgs2a (prostaglandin-endoperoxide synthase 2a): (Larval:Day 4, RNA in situ) PMID:12011329
- ptgs1 (prostaglandin-endoperoxide synthase 1): (Larval:Day 4, RNA in situ) PMID:12011329

Further genes annotated to more specific terms (10):
mcamb hey2 dll4 cdh5 sox7 edn1 efnb2a acvrl1 tie1 erg

Structure: carotid artery
Artery originating at the junction of the first two aortic arches and supplying the anterior brain.
Identifier: ZFA:0000097
Parent terms: is a artery
Child terms with annotated genes: internal carotid artery (11)
